# Persistent cloaca

Organism: Homo sapiens
Source: Human Phenotype Ontology gene annotations

Developmental anomaly in which the vagina, bladder, and rectum fuse resulting in a common channel.

Genes with this phenotype in their diseases (1):
- TBXT (T-box transcription factor T): sacral agenesis-abnormal ossification of the vertebral bodies-persistent notochordal canal syndrome (OMIM:615709, 1/3)

Identifier: HP:0012621
Synonyms: Cloacogenic bladder
Parent terms: is a Cloacal abnormality
